GO term: regulation of Golgi inheritance
Species: Canis lupus familiaris
Database: Gene Ontology annotations
Description: Any process that modulates the rate, frequency or extent of Golgi inheritance. Golgi inheritance is the partitioning of Golgi apparatus between daughter cells at cell division.
Identifier: GO:0090170
Parent terms: is a regulation of Golgi organization
Regulates: regulates Golgi inheritance
Aspect: biological process
Evidence codes: IEA electronic annotation

Genes annotated directly (2):
- MAP2K2 (mitogen-activated protein kinase kinase 2): involved in, IEA
- MAP2K1 (mitogen-activated protein kinase kinase 1): involved in, IEA
